# chemokine receptor binding (GO:0042379)

Organism: Mus musculus
Source: miEAA, GO Annotations indirect mature

microRNAs (12):
mmu-miR-210-3p, mmu-miR-124-3p, mmu-miR-3059-5p, mmu-miR-140-5p, mmu-miR-34b-5p, mmu-miR-340-5p, mmu-miR-17-5p, mmu-miR-871-5p, mmu-miR-9-5p, mmu-miR-15a-5p, mmu-miR-149-5p, mmu-miR-27b-3p
